Organism: Sus scrofa
Source: Gene Ontology annotations
Aspect: molecular function
Evidence codes: IBA biological aspect of ancestor; IEA electronic annotation

Genes annotated directly (1):
- FA2H: enables, IEA; IBA

GO term: fatty acid 2-hydroxylase activity
Catalysis of the hydroxylation of the C-2 position in a fatty acid. The 2-hydroxylation may occur on free fatty acids or within the fatty acyl chain of a sphingolipid.
Identifier: GO:0080132
Synonyms: fatty acid alpha-hydroxylase activity
Parent terms: is a oxidoreductase activity, acting on paired donors, with incorporation or reduction of molecular oxygen, another compound as one donor, and incorporation of one atom of oxygen
Child terms with annotated genes: free fatty acid 2-hydroxylase activity (1); 4-hydroxysphinganine ceramide fatty acyl 2-hydroxylase activity (1)
